Organism: Homo sapiens
Source: Enrichr library Rare Diseases AutoRIF ARCHS4 Predictions
Set type: genes associated with a disease
Resource: https://amp.pharm.mssm.edu/geneshot/

Genes (200):
PAMR1, THBS2, PARVA, ACTN1, COL3A1, PDLIM7, CTHRC1, GAS6, PALLD, PCDHGA12, CLIC4, MYO1C, FBN1, LAMP1, ZNF469, HDLBP, PRRX1, COL1A1, TNS2, STC2, NEK7, EMILIN1, COL1A2, GPC1, CKAP4,
SLC39A7, NBL1, TWIST2, CHPF2, COL6A1, ADAMTS2, KANK2, FBLN5, VCL, FKBP9, EFEMP2, LAMC1, MRGPRF, CDC42BPB, CAVIN1, LOXL2, COL16A1, ATP2B4, COL6A3, NFE2L1, WNT5B, CCN2, LTBP2, TGFB1I1, CD81,
MRC2, ENG, FLNA, WDR1, SSC5D, EXT1, MARVELD1, CRTAP, CYTH3, MYOF, DAB2, ADAM33, MXRA5, PODN, TUBB6, RECK, RRBP1, DDR2, GNG12, ADAM9, PXDC1, LOXL1, THBS1, TNS1, MYLK,
HTRA1, SORBS3, NID1, C1R, NIBAN2, LTBP1, COL5A1, P3H3, RAB11FIP5, C1S, LAMB2, LMO7, CHPF, KIRREL1, ELN, SPARC, SCARF2, BGN, PALM2AKAP2, SNX33, ABL1, TNS3, EVC, ITGBL1, CNOT12,
FBLN1, CDH11, ADGRA2, SH3PXD2B, CREB3L1, SHC1, NFATC4, ITGB5, IGFBP4, MYH9, MMP2, RRAS, LOX, TIMP2, PXDN, VEGFC, NUCB1, NID2, SLC12A4, COL12A1, TEAD1, PRRX2, EPAS1, LASP1, IGFBP7,
SMTN, FRMD6, COL5A2, TPM4, ZCCHC24, IGFBP6, PLOD1, CYB5R3, ISLR, CLMP, COL6A2, SH3PXD2A, ITGA11, TSPAN4, CCDC80, COL4A2, JCAD, HEG1, FKBP10, SRPX, POFUT2, LAMA4, CEMIP, MFGE8, FBLN2,
CALD1, TAGLN, SYDE1, GREM1, CALU, MYL9, TLN1, RCN3, ANGPTL2, SELENON, NDST1, SLIT3, SERPINH1, FERMT2, SLC39A13, MXRA8, TRAM2, COPZ2, CCN1, CYBRD1, CD151, NTN4, LAMB1, ADAMTS12, SEC61A1,
ZC3H7B, PDGFRB, FN1, LMNA, PCOLCE, AFAP1, ITGB1, FSTL1, TPM2, ADAMTSL1, SDF4, BMP1, VASN, PTK7, OSMR, LRP1, CD248, LGALS1, MMP14, CRIM1, ARHGEF17, EHD2, TMEM119, PCDHGB5, TGFBI

Gene set: Arterial tortuosity syndrome
